Human immunodeficiency virus 1 matrix (gene: gag)
Homo sapiens, Enrichr library Virus-Host PPI P-HIPSTer 2020

Set type: human proteins that interact, or are predicted to interact, with a virus or viral protein
Resource: http://phipster.org/

Genes (39):
MCPH1, EP300, PAXIP1, UBD, PARP1, PARP4, GRB2, BARD1, BAG3, ECT2, SRC, TRBC2, HLA-E, ERVK-21, LIG4, ERVK-8, NPM1, XRCC1, HLA-DRA, RFC1, KIR3DL1, PPIA, UBC, ERVK-19, STAT3,
CTNNB1, ERVK-6, BRCA1, RAD23B, ATM, TOPBP1, ERVK-10, HERVK_113, B2M, NBN, DNTT, STAT1, APP, ERVK-24
